Set: Increased Pancreatic Alpha Cell Number MP:0009176
Species: Mus musculus
Database: Enrichr library MGI Mammalian Phenotype Level 4 2024
Set type: genes associated with a phenotype
Resource: http://www.informatics.jax.org/

Genes (19):
Aldh1b1 Cacna1d Dnajb9 Eif2ak3 Fah G6pc3 Gcgr Gls2 INS Kcnh6 Lepr Mir375 Nkx2-2 Pcsk2 Pdx1 Rapgef3 Rims2 Sec61a1 Tsc22d3
